Organism: Homo sapiens
Source: KEA3, PTMsigDB library
Content: substrates from PTMsigDB

Substrates (15):
HK1, RPTOR, DENND3, FBP1, ATG9A, PFKM, ATG13, CDC37, ATG4B, SEC23A, ENO1, SEC16A, SMCR8, SDCBP, STING1

Kinase: ULK1 (unc-51 like autophagy activating kinase 1)
